GO term: caveola assembly
Species: Canis lupus familiaris
Database: Gene Ontology annotations
Description: The aggregation, arrangement and bonding together of a set of components to form a caveola. A caveola is a plasma membrane raft that forms a small pit, depression, or invagination that communicates with the outside of a cell and extends inward, indenting the cytoplasm and the cell membrane.
Identifier: GO:0070836
Synonyms: caveola formation
Parent terms: is a plasma membrane raft assembly
Aspect: biological process
Evidence codes: IBA biological aspect of ancestor; IDA direct assay; IEA electronic annotation; ISS sequence or structural similarity

Genes annotated directly (6):
- CAV1 (caveolin 1): involved in, IDA (occurs in basolateral plasma membrane) PMID:12743374; IEA; IBA
- CAV2 (caveolin 2): involved in, IEA; IBA; ISS PMID:12633858
- CAV3 (caveolin 3): involved in, IEA; IBA
- ILK (integrin linked kinase): involved in, IEA
- IQGAP1 (IQ motif containing GTPase activating protein 1): involved in, IEA
- PACSIN2 (protein kinase C and casein kinase substrate in neurons 2): involved in, IEA
